Organism: Caenorhabditis elegans
Source: Gene Ontology annotations
Aspect: cellular component
Evidence codes: IBA biological aspect of ancestor

Genes annotated directly (1):
- prps-1 (ribose-phosphate diphosphokinase): part of, IBA

GO term: ribose phosphate diphosphokinase complex
A protein complex having ribose phosphate diphosphokinase activity.
Identifier: GO:0002189
Synonyms: phosphoribosylpyrophosphate synthetase complex; PRPP synthetase complex
Parent terms: is a transferase complex, transferring phosphorus-containing groups
